Organism: Schizosaccharomyces pombe
Source: PomBase single-locus phenotype annotations

Genes whose perturbation gives this phenotype (1):
- rpb1 (DNA-directed RNA polymerase II subunit Rpb1): rpb1-N494D (amino_acid_mutation, Not assayed or wild type, Chromatin immunoprecipitation experiment) PMID:32499400

Phenotype: abnormal protein localization to chromatin at polyadenylation site
A cell phenotype observed in the vegetative growth phase of the life cycle in which the localization of a protein to chromatin is abnormal at sites encoding polyadenylation signals.
Identifier: FYPO:0007408
Synonyms: abnormal protein localisation to chromatin at polyadenylation site; abnormal protein localization to chromatin at poly(A) site; abnormal protein localization to chromatin at polyadenylation site during vegetative growth
Parent terms: is a abnormal protein localization to chromatin during vegetative growth
